Transcription factor: E2F7 (E2F transcription factor 7)
Species: Homo sapiens
Database: ChEA3 tissue library, urinary
Content: genes co-expressed with the factor in samples of this tissue

Co-expressed genes (300):
ARHGAP11A MELK RACGAP1 CCNE2 TPX2 CEP55 C18orf54 STIL DDIAS KIF4A KIF23 PRR11 RP11-381E24.1 ANLN CKAP2L CENPA KIF20A SKA3 KPNA2 HJURP CKAP2 SHCBP1 MKI67 KNSTRN GTSE1
KIF18A CDCA2 DIAPH3 RECQL NEMP1 KIF14 CIP2A DEPDC1 DCLRE1B CDK1 PLK4 CENPO CDCA8 ZNF367 PTPN11 RINT1 RUMY3 NUF2 TOP2A ZWILCH MTFR2 DTL NRAS SENP3-EIF4A1 AURKA
DDX21 CCNB1 PRC1 SACK1D NCAPG2 XPOT NCAPD2 INCENP HROB HASPIN NCAPG KIF11 LRRC59 PLK1 CCNA2 RAET1K POP1 NUSAP1 MASTL SMC4 KIF2C ATAD2 KIFC1 VKORC1L1 EIF4G1
ZWINT TYMS CENPF TTK JPT2 PIGW BUB1B FIGNL1 CCT5 CENPI TOPBP1 ZNF887P RRM2 BORA FOXM1 SMC2 ECT2 NOP2 GTF3C4 SMIM13 KPNB1 TCF19 TSR1 LMNB2 DNMT1
CDCA3 IQGAP3 CLSPN CKAP5 NDC1 ORC1 USP14 TRIM36 CAD RUMY1 CSE1L PBK KIFBP SMG8 RUMY2 NDC80 GPR180 NUP153 HMMR BUB1 MCM4 CHML KCNQ5 SPDL1 RHOQP1
ERCC6L ESPL1 DBF4 TRIP13 RP11-598P20.3 BUB3 RUMY4 DLX1 OCRL ANKRD52 NUP188 LMNB1 MYBL1 GPRIN1 TSSK5P RRM1 UHRF1 NOLC1 TARS1 MCMBP C9orf40 CCDC15 HAUS6 DSN1 ULBP3
RAD54L NEIL3 FBXO45 IRAK1 CDC25C CDKN3 KIF20B FANCG NCAPH HNRNPA1P16 RBL1 MYBL2 AC004381.6 MCIDAS DNAJC9 TIMELESS BMAL2 CDCA7 CCNB2 CDCA4 WDR76 TAF5L NEDD1 TFDP1 LIN9
CENPE FANCI CENPQ CDCA5 PSMD2 KIF24 SERTAD4 MACIR AC114776.1 CEP85 ZNF473 RP11-564D11.3 C10orf88 EME1 YWHAG UBR7 PSMC3IP KNL1 EFTUD2 HNRNPCP1 TOB2P1 RAD51 NSUN2 CCNF SLC7A1
INTS7 FARSB IPO5 USP13 NUP50 TROAP EXO1 TWNK FAF2 DHX33 TCOF1 CTPS1 XPO5 BYSL NUP62 C4orf46 CORO1C LRP8 LINC02693 USP1 FBXO28 IGLV5-52 CHAF1A RAD51AP1 ERCC3
GINS1 PSMB2 MAD2L1 CCT6A MCM10 ELAVL2 PSRC1 IARS1 DESI2 TICRR CDK5R1 TMPO SPAG5 ABCF2 RAD54B SMPD4 NUP58 SLC35F2 BLM NETO2 UBE2T MCM6 PUS7 RANGAP1 CDC20
FBXO5 PABIR2 RCC1 PCNA UCK2 VARS1 DCLRE1A NPM1P9 ASF1B CNOT9 LRR1 PIP5K1A RAD18 STIP1 E2F3 GTF2H3 GNL3LP1 SAE1 CDC6 XPO6 WDHD1 ZBTB2 PGBD1 AEN TUBA1B
FANCB PSMD1 ADNP2 EIF3B MAPRE1 NUP205 RFC3 TAF5 NDOR1 DSCC1 SUPT16H RP11-121C6.4 NUDT5 MAP7D3 PPP2R5D MTHFD2 TRAF3 FEN1 CDK2 KPNA3 SNX18P7 TOR1B RFC5 POC1A DDX31
